Organism: Homo sapiens
Source: miEAA, miRWalk GO mature

microRNAs (23):
hsa-miR-148b-3p, hsa-miR-29b-3p, hsa-miR-132-3p, hsa-miR-20a-5p, hsa-miR-181d-5p, hsa-miR-128-3p, hsa-miR-335-5p, hsa-miR-200a-3p, hsa-miR-93-3p, hsa-miR-92a-3p, hsa-miR-181c-5p, hsa-miR-375-3p, hsa-miR-29a-3p, hsa-miR-181b-5p, hsa-miR-1-3p, hsa-let-7b-5p, hsa-miR-92b-3p, hsa-miR-124-3p, hsa-miR-181a-5p, hsa-miR-106a-5p, hsa-miR-98-5p, hsa-miR-140-5p, hsa-miR-183-5p

microRNA set: GO0071773 cellular response to bmp stimulus
